Gene list: Human rhinovirus B97 2C
Species: Homo sapiens
Database: Enrichr library Virus-Host PPI P-HIPSTer 2020
Set type: human proteins that interact, or are predicted to interact, with a virus or viral protein
Resource: http://phipster.org/

Genes (36):
VCP, AFG2B, FN1, PSMC1, ATM, ARHGEF4, STAT3, TERF1, ATAD3A, SFN, GRB2, BCS1L, YWHAQ, KATNAL1, YWHAZ, TAP2, YWHAH, YWHAG, SPG7, MCM2, PSMC3, PSMC6, YWHAE, TERF2, BRCA1,
SRC, TK1, YME1L1, KATNAL2, DYNC1H1, PSMC4, UBC, FIGNL1, STAT1, CLPB, YWHAB
